Pdx1 (pancreatic and duodenal homeobox 1)
Mus musculus, ChIP-Atlas target genes

Method: ChIP-seq peaks within 1 kb of the transcription start site, averaged over public experiments; at most 1,000 genes are listed

Genes ranked by mean peak score (1000):
Gm4791, Asmt, Rfx6, Ins2, Akr1c13, Oasl1, Iapp, Akr1c12, Cmip, Akr1c19, Fam135a, Prss53, Pex7, Mbnl2, Myt1l, Kcnj13, Cpa2, Tcerg1, Otop3, Zfhx4, Ing3, Degs1, Myt1, Tcim, Kifc3,
Abhd15, Rcan3, Sdcbp, Otx1, Cpn1, Pde6c, Alyref2, Gcnt2, Ins1, H6pd, Ip6k2, Xlr3b, C1qa, Ubxn10, Nhsl3, Gde1, Bcl2l14, Rhbdl2, Pkdcc, Phactr2, Srm, Tmem178b, Map3k5, G6pc2, Tbc1d16,
Ccdc40, Pla2g2c, Sntb2, Uts2b, Btbd17, Kxd1, Zc3h12c, Bend4, Msh5, Asb4, Alg14, Ruvbl1, Zfp207, Drc4, Ttc3, Pigp, Dap, H4c3, Gm12258, Lmo3, Tubd1, Rps6kb1, Sp110, Ckap2, Cdk2ap2,
Vmn2r4, Acvr1b, Paip1, Spp2, Btbd8, Cdhr1, Pop5, Asl, Mrln, Herpud1, Oxr1, Suox, Prkab1, Zfp667, Elmo2, Klhl1, Elavl4, Nkiras2, Tgif1, Alkbh5, Mrps17, Slc2a5, Pdzrn4, Tlnrd1, Kdg4,
Mrpl18, Pcdh15, Ccdc77, Vmn1r11, Phc2, Zbtb20, Rps29, Depp1, Rapgef2, Tmem259, Knl1, Xlr3c, 9330182O14Rik, Dhx16, Pxt1, Hip1, H2bc24, H2bc23, H2ac24, H2ac23, Hook2, Zfp408, Percc1, Aunip, Sik3,
Pafah1b2, Akr1e1, Smim20, Fam110b, Slc16a9, Hes3, Clasp2, Gucy2c, Cpeb2, Mageh1, Hnf4a, Guk1, Zswim8, Ablim1, Elk1, Adad1, Pdap1, Taf5, Ankrd7, Mrfap1, Hjurp, A730008H23Rik, Brs3, Arap1, Phf21b,
Pou2af2, Tmem138, Gramd2b, Cyb561a3, Map2k7, Ccdc30, Mtfr2, Plcb3, Dusp23, Rufy3, Gabarapl2, Mzb1, Dctn6, Chaf1a, Strap, Hnrnpf, Ush2a, Camkk2, Cfap97, Gspt1, Lhfpl7, Enkd1, 4933405L10Rik, Zfp672, Rab3gap1,
Gtpbp1, Zfp512b, Osbpl9, Gpx3, Shank2, Map2k6, Sash1, Tshz1, Polr3b, Esrra, Agbl5, Rccd1, Ssbp3, B3gnt3, Eif3f, Ogfod3, Hexd, Mta3, Pde1c, Wdr95, Fbxo31, Pak4, Zfp276, Vps9d1, Tm9sf4,
Rab23, Syt16, Ppt1, Fa2h, Unc13b, Rnmt, Mims1, Tmub2, Mkrn2, Fmc1, Myoc, Bach1, Slc25a30, Tmem229b, Slc31a2, Tmem260, Ipcef1, Akap19, Sorbs2, Dcaf11, Marf1, Wiz, Slc16a11, Dok5, Ppp6r3,
Spock3, Map7, Coq7, Bltp3a, Gm5148, Gypa, Dusp6, Rnase4, Ang, Ube2o, Zscan30, Spns1, Ppp1r12b, Tnfsfm13, Tnfsf12, Chd9, Pax6, Nhlh2, Gck, Sspn, Cox20, Dock9, Dcun1d1, Zfp317, Foxp2,
Yipf5, Tesk2, Snx1, Klhl7, Cstf2t, Ppm1b, Ptprr, Plekhb1, Kpna7, Crybb3, 1810010H24Rik, Plp2, Clec2e, Camk4, Bod1, Gpr85, Setd4, Pan3, Ca11, Lrrfip1, Cckar, Ss18l2, Rpl32, Ctif, Neu3,
Hexim1, Usp1, Calu, Zfyve26, Rad51b, Ccdc107, Ttc39a, Ap3m2, Mapt, Adgb, Psmc4, Nemf, Lmbrd1, Kcnk2, Coa3, Jmjd1c, Larp4, Gpr137, Bad, Tmem170, Taar4, Ppm1e, Mxd3, Mcrs1, Dclk1,
Ppm1k, Mcts1, Eef1akmt1, Kdm5c, Zfp869, Fbxl2, Dtx2, Or10s1, Skap2, Arhgap11a, Ranbp9, Myl6, Lonp2, Scrn2, Pick1, Npm2, Med25, Prorp, Lsm4, Rph3al, Dab1, Morf4l1b, Syt3, Fnbp1, Sumf1,
Zfp426, Miip, Fv1, Lrfn5, 4930550C14Rik, Caprin1, Sall1, Rbm47, Calr3, 1700030K09Rik, Usp25, Rab15, Naaa, Erdr1x, Ddx47, Zmynd11, Agk, Zup1, Rpain, Fgd4, Katnal1, Nol4, Kcnmb2, Cep41, Ttc32,
Cenpu, Tcf12, Sgip1, Rab40c, Ttc8, Clstn3, Zfp473, Vrk3, Cabp1, Akirin2, Slc6a12, Prr5l, E2f4, Trappc2l, Galns, 1700008O03Rik, Pde4b, Lrrc61, Rbm25, Fundc2, Gatad2b, Sv2c, Rab37, Atp5mc1, Sgpp1,
Rcan1, Urm1, Lix1, Cmklr2, Fam161a, Cnot11, Cdh7, Ccdc162, Tmem11, Ctdp1, Anapc15, Iqgap1, Sucla2, Myo1b, Mybphl, Grid2ip, Dcp2, Slc2a9, Kat6b, Nme5, Inppl1, Exoc1, Tyw1, Sbds, Gramd1c,
Steep1, Top3b, Rbfox2, Polr2f, Khdc4, 1700088E04Rik, Tcf24, Lrp10, Tnfaip8l2, Popdc1, Skida1, Bnip3l, Scd2, Atxn7l3b, Mcc, Ubap1l, Rack1, Pnma8a, Lrp8, Anxa10, Zfp948, Prlr, Ldlrap1, Cdkal1, Necab1,
Gsta1, Txndc2, Vps11, Chd7, a, Fam184b, Mtmr7, Tmem126a, Rps26, Gstz1, Bsdc1, Rnf40, Fads1, Elf3, Cfap119, C2cd5, Tcp1, Rpf2, Nt5c3, Spryd4, Smarca4, Fhit, B3glct, Snx30, Pacrgl,
Ap1m1, Lrp2bp, Cks2, Plk2, Hexim2, Nr1h4, Prkn, Pcf11, Pacrg, Myl4, Cdc27, Tbc1d1, Tmem94, Lims1, Fastkd1, Polg, Clcn3, Zfp608, Thra, Stoml2, Rmnd1, Mrpl10, Lrrc46, Dhrs7, Dcph1,
Tmem167b, Lrrc52, Cnot1, Atp5mg, Matcap1, Tomm40, Tmf1, Kpna3, Akap11, Ubb, Med9, Sntg1, Rsrc1, Xrcc6, Tmem144, Pwwp2b, Desi1, Rnft1, Tcf3, Rnf135, Pfkfb2, Supt7l, Slc4a1ap, Kpna6, Egf,
Atp13a3, Tspan4, Rpl10a, Polr2l, Maf, Osbp, Lrrc23, Enthd1, Ticam1, Tnrc18, Eola1, Fam117a, Ncald, Mad2l1, Idh1, Tph2, Sft2d2, Pcdhgc3, BC005537, Blcap, Nono, Ank3, Proser3, Poc1a, Hspb6,
Akr1b1, Zkscan14, Gstm6, Rbm34, Kctd16, Snx6, Zfp524, Fiz1, Nlk, Aldh6a1, Plppr1, H1f10, Rpl21, Bag6, Invs, Erp44, Vezt, Schip1, Fgd6, Saraf, Akt2, Rfx1, Rdm1, Pum1, Prkar1b,
Pcsk1n, Defb29, Casp8ap2, Acsbg1, Ttr, Tmem97, St3gal5, Polr3gl, Tspan14, Ica1, Wdr75, Tbc1d10b, Rdh11, Mylpf, Polr2a, Prg4, Lpar2, Haus4, Sh3gl1, Itsn2, Eloc, Dgkh, Naa38, Dcps, Cyb5d1,
N4bp1, Denr, Cpd, Cyth2, Rnls, Prepl, Ppfia2, Lgals12, Ift81, Drc8, Camkmt, Ptcd3, Polr1a, Tnks2, Tmem209, Ssmem1, Slc17a4, Ptprf, Ext2, Bcl7b, Pxmp4, Pbld2, Ngdn, Hnrnph3, Faxc,
Nt5c2, Lgals4, Kdm4a, Itgb1, Selenoi, Pskh1, Eapp, Zfp97, Triml2, Tbce, Slc1a1, Mef2c, Lta4h, Khk, Etl4, Dctpp1, Top3a, Smcr8, Barhl1, Asf1b, Ascc3, Rtn3, Ddx56, Cdk19, Cdc25b,
Cct5, Atpsckmt, Ndufs7, Gprc6a, Tlr1, Tasor, Lpin3, Chchd2l2, Kdm3a, Flad1, Errfi1, Or4a2, Spata6l, Trmt10b, Dcaf12, Calml4, Cited2, Pigu, Fetub, Tro, Cs, Cnrip1, Abhd17b, Cfap418, 1110059E24Rik,
Csnk1g2, Dtd1, Ralbp1, Cfap20, Spata31e2, Tomm20, Kti12, Gdap1l1, Zbtb3, Rbbp5, Poldip3, Nrip1, Il1r1, Arl2bp, Pik3cg, Arhgap28, Sc5d, Eya1, Vapb, Camsap2, Ado, Zfp503, Zfhx2, Grk3, Dlgap5,
Srebf1, Rit2, Pin1rt1, Neurl1a, Got2, Glrx, Sptbn4, Cad, Slitrk6, Klhdc8a, Katnal2, Mvb12a, Get1, Gem, Pla2g15, Tm7sf3, Spcs3, Sh2d4b, Riok3, Josd2, Hacd2, Golga7, Slco5a1, Jazf1, Adam5,
Uvrag, Ncdn, Cpeb1, Ankle1, AU040320, Sra1, Smarcal1, Manbal, Adnp, Ska2, Prr11, Vwa8, Tm4sf4, Stat3, Nsrp1, Slc25a12, Sbk2, Tom1l2, Ptch1, Prdm9, Drc3, Uba1, Pank3, Mtarc2, Exosc10,
Cacna1c, Scfd1, Rbks, Phyhipl, Babam2, Svop, Sugct, Hdac9, Zfp763, Capn9, Zfp617, Prkacb, Gga2, Il1rapl2, Prame62, Frmd4a, Abhd6, Hif1an, Dcaf15, Cdh22, Ogt, Myh9, Fanci, Dhx35, Ciao2a,
Ccdc150, Apool, Cox14, Setd1b, Dnajc10, Ccdc28b, Actl6a, Rab13, Ints9, Hmbox1, Rsrc2, Osbpl1a, Kntc1, Hdhd5, Setdb1, Kazald1, Evi5l, Znhit1, Plod3, Hnrnpa1, Dyrk1b, Cbx5, Lsg1, Hgh1, Gp5,
Stc1, Lrpap1, Chrna9, Meig1, Gsta13, Gcg, Trib1, Rngtt, Phactr1, Strip1, Rab36, Nedd8, Gmpr2, Gm6712, Trappc2b, Npr1, Mri1, Mmachc, Ccdc163, Txlna, Spag1, Tex26, Ric8b, Mad2l2, Crlf3,
Rps23, Gm3558, Cog3, Angptl1, Sp2, Rcor1, Plekhg2, Fam53c, Arl15, Nckap5, Naxd, Orm1, Mcub, Cdk13, Plin3, H4c14, Cntn4, Fimp1, Prelid3b, Ifit3b, Sgpp2, Stmp1, Scg2, Nudt18, Tmem60,
Phtf2, Mia2, Fig4, Ak9, Acox3, Gm38396, Ndufs8, Ift22, Timm13, Zmynd8, Tti2, Shb, Gm4925, Cox17, Arl1, Dtnbp1, Ankrd40, Txndc9, Mast3, Eif5b, Rad21l, Ndrg3, Med16, Gm5165, E2f2,
Col6a6, Hbs1l, Elac1, Cnnm3, Atp6v0d1, Rnf4, Poc5, Gipr, Tctn2, Stard10, Luc7l2, Cdc5l, Zfp607b, Tmc6, Map3k10, Dhrs13, Zfp941, Trmt13, Lmo1, Scpppq1, Ssbp2, Ppp1r35, Inpp4b, Tkt, Wdr31,
Rpap2, Glmn, Crebzf, Trim24, Pisd, Ccdc177, Rcan2, Gpr146, Serpina1d, Rfx3, Lyrm7, Il4ra, Kctd6, Gfod1, Fra10ac1, Dnase2a, Kmt5c, Uba52, Ppp1r2, Papss1, Filip1l, Retreg2, Cnppd1, Zfp972, Spag9,
Sgf29, Fam151b, Cenpc1, Cirbp, Cd164, Ndst4, D8Ertd738e, Chkb, Cenpb, Wdr17, Krtap24-1, Uqcrc1, Os9, Neurl4, Mknk2, 2810408A11Rik, Rpl3, Stk35, Urgcp, Ppia, Pcnx3, Mpc2, Map3k11, Dcaf6, Scd1,
Dph5, Nup93, Elmo1, Arhgap15, Angpt2, Tmem179, Rsph4a, Rpp14, Polr3e, Kif12, Htd2, Fam32a, Borcs5, Trappc6b, Sar1a, Prkg1, Nadsyn1, Dhcr7, Gsk3a, Retreg1, Lrrc8d, Epha7, D630045J12Rik, Sgcz, Hspa9,
Bbs2, Med18, Gtf2a1l, Cyfip2, Plcd3, Mettl26, F8a, Acbd4, Kcnip2, C1galt1c1, Chct1, Spon2, Samd9l, Mrpl11, Gm51425, As3mt, Actr10, Nr0b2, Lrtm3, Ganab, Btbd9, B4galt3, Atad2, Usp30, Tbc1d9b,
Phyh, Fcsk, Exph5, Aldh5a1, Ttc9b, Rraga, Celf3, Atp6v0a2, Zfp952, Ptprn, Nyap2, Rcc2, Prkar1a, Immt, Dusp18, Ddx19a, 4921536K21Rik, Rita1, Ppp1r10, Pdha1, Ddx54, Mov10, Mak16, Ccdc62, Ecpas
